# NR2C2

Organism: Homo sapiens
Source: Harmonizome dataset JASPAR Predicted Transcription Factor Targets
Set type: transcription factor
Association: target gene-transcription factor associations predicted using known transcription factor binding site motifs
Measurement: association by computational motif search

nuclear receptor subfamily 2, group C, member 2. This gene encodes a protein that belongs to the nuclear hormone receptor family. Members of this family act as ligand-activated transcription factors and function in many biological processes such as development, cellular differentiation and homeostasis. The activated receptor/ligand complex is translocated to the nucleus where it binds to hormone response elements of target genes. The protein encoded by this gene plays a role in protecting cells from oxidative stress and damage induced by ionizing radiation. The lack of a similar gene in mouse results in growth retardation, severe spinal curvature, subfertility, premature aging, and prostatic intraepithelial neoplasia (PIN) development. Alternative splicing results in multiple transcript variants encoding different isoforms. [provided by RefSeq, Apr 2014] (NCBI Entrez Gene Database, 7182)

Genes (66):
INSL3, RGS19, ITFG2, WDR83, BRD7, PLCH2, CSTA, MYOZ1, PREX1, SLC1A7, MEN1, RAD18, SRP68, SCAMP3, CDKN2D, CD160, HBP1, PKD2L1, CYP21A2, IDH2, SLC45A3, ISCA1, POLR2E, LINGO1, CLDN15,
STRN, EFHC1, MMP11, EMC10, TULP2, TTYH2, CARD10, NUDT17, POLR3GL, AGBL2, IL27RA, MAGEB18, ZFC3H1, PSMG4, TBC1D14, CDC34, MAP3K8, RBM38, CCDC71, RPH3A, UGT3A1, CBLL1, PRR34, EMG1, LHCGR,
GALR2, RP1, MTMR8, RET, NT5DC1, SPA17, SNRPD1, ARMC5, AZIN1, APOE, F7, TPO, ZFP28, NSUN5, SEH1L, ICMT

Link: http://www.ncbi.nlm.nih.gov/gene/7182
